Organism: Homo sapiens
Source: Harmonizome dataset DISEASES Experimental Gene-Disease Association Evidence Scores
Set type: disease
Association: gene-disease associations by integrating evidence from experimental studies
Measurement: genetic association by data aggregation from genome-wide association and other genetic association studies

Genes (13):
- VRK2 (VRK serine/threonine kinase 2)
- NFE2L1 (NFE2 like bZIP transcription factor 1)
- CAMSAP2 (calmodulin regulated spectrin associated protein family member 2)
- CHRM3 (cholinergic receptor muscarinic 3)
- ELOVL4 (ELOVL fatty acid elongase 4)
- MAST4 (microtubule associated serine/threonine kinase family member 4)
- C1orf94 (chromosome 1 open reading frame 94)
- ADCY9 (adenylate cyclase 9)
- ADGRL3 (adhesion G protein-coupled receptor L3)
- SCN1A (sodium voltage-gated channel alpha subunit 1)
- ZNF385D (zinc finger protein 385D)
- PLA2G4A (phospholipase A2 group IVA)
- PTPRD (protein tyrosine phosphatase receptor type D)

Set: epilepsy syndrome
A brain disease that is characterized by the occurrance of at least two unprovoked seizures resulting from a persistent epileptogenic abnormality of the brain that is able to spontaneously generate paroxysmal activity and typically manifested by sudden brief episodes of altered or diminished consciousness, involuntary movements, or convulsions. (Human Disease Ontology, DOID_1826)
